# YBX1 (Y-box binding protein 1)

Organism: Homo sapiens
Source: ChEA3 tissue library, urinary
Content: genes co-expressed with the factor in samples of this tissue

Co-expressed genes (300):
HNRNPAB, HNRNPF, CSTF2, NCAPH, PPM1G, SF3A1, SF3B2, SNRNP200, SSRP1, UBAP2L, NCDN, NCAPD2, DDX50, DLX6, SNW1, MYBL2, SF3A3, FOXM1, MED1, YBX1P2, TAF5, SUPT16H, LMNB1, WBP11, PSMD3,
KHSRP, HNRNPM, DHX16, TUBG1, PPP5C, INTS13, ETF1, HNRNPUL1, CDCA8, YWHAE, EFTUD2, KMT5A, ZNF777, RAD54L, RUMY2, EIF4G1, SUPT6H, YBX1P1, CCT3, STIP1, ALKBH5, LHX2, UBE2Q1, KIFC1, CNOT3,
DDX23, CHAF1A, LSM12P1, NMT1, EIF5A, PPP2CA, PA2G4, CEP85, RPS10-NUDT3, KATNA1, TRIP13, U2AF2, GEMIN8P4, NCAPD3, AKIRIN2, CALM3, ABCF1, SMC3, SLC10A4, UBE2M, PTBP1, PRCC, DNMT1, ZWINT, PRMT5,
USP39, UBQLN4, MCM2, CDC25A, ILF2, INCENP, SMAP1, BUB1, CUL1, CSTF3, DHFR, HMGB2, RRM1, CDK16, ZKSCAN4, UBE2S, KIF2C, ZFR, SAP30, VPS72, FEN1, LIN9, NABP2, SYT3, CDC25C,
FAF1, PLK1, PRC1, CDKN2C, CTPS1, CCT7, PPP1R8, ABRAXAS2, PARP1, RP11-651P23.4, TCP1, CKAP5, COPS3, BRPF1, SLITRK3, HPRT1, MEN1, DCUN1D5, KPNA2, KPNB1, SNRPD3, CSK, NUP188, BYSL, RPF1,
HNRNPD, IPO4, RAVER1, CENPU, KIF4A, MCTS2, FBL, MCM6, DCLRE1B, PSMC3, GTSE1, LMNB2, KIFBP, METAP2, SNRPC, SNRPB, NCAPG, TTK, XRCC6, RUVBL2, UBR7, SETD1A, AL022067.1, DTL, VPS25,
CKAP2, SAE1, TOP1, THAP11, KIF11, MEA1, MCMBP, KIF20A, MPP2, RNF40, SNRPA, DNAJC8, CDC6, TFDP1, NOLC1, ATAD3A, CDC45, RPA1, CENPQ, POLR3B, CCNA2, SAP130, ABCF2, PAICS, AGBL5,
PPP2R5D, GRK6, TPX2, BAG6, UBE2O, NDC1, BORA, ZC3H18, RAN, TACC3, SMC1A, LRRC59, RBBP7, ELK1, POLE3, EIF3C, ZNF689, FARSB, PAF1, CDC23, NUP153, ORC1, EIF4A3, TXLNG, LTV1,
CDCA5, LAS1L, CSE1L, RUMY4, ASF1B, USP5, RAET1K, OTX1, PDX1, SV2A, NCAPG2, CCNB1, SNRPA1, ALYREF, MAP6D1, ARF1, RFC2, MZT1, RP11-364B14.3, CDC20, FMC1-LUC7L2, HROB, TIMELESS, NAT10, MTFR2,
EEF2, ABCG4, CCT5, TOE1, MRPL37, ERCC2, BCORL1, RFC5, SENP3, KCTD17, PSMB2, DCAF1, TUBB, MCM10, ABCB7, RAMACL, RUMY3, NUDC, AURKA, WAPL, AHSA1, HNRNPK, DNAAF5, FARSA, FUNDC1,
KATNB1, NT5DC2, MCM3, GBX1, HIRA, SHISAL2B, CDC7, SKA3, C9orf40, MCM4, EIF3I, HAND1, HNRNPL, NUP62CL, HDGF, PRELID1, MTHFD1, EIF3B, INTS14, PRDM13, PDSS1, RAD51AP1, RCC1, NUCLEOLIN, RAD23A,
UBL7, RANBP1, PLAAT1, HNRNPA2B1, IPO7, YTHDF2, PRIM1, GRID1, GSK3A, TARS1, CARM1, ENOX2, KHDRBS1, POU4F1, ULBP3, RP11-321N4.5, DRG1, TIGD3, MTOR, ENO1, HMGN2, RNF220, BRIX1, SLBP, LRR1
